Organism: Sus scrofa
Source: Gene Ontology annotations
Aspect: biological process
Evidence codes: IBA biological aspect of ancestor; IEA electronic annotation

Genes annotated directly: involved in, IBA (11):
GRM1, GRM2, GRM3, GRM4, GRM5, GRM6, GRM7, GRM8, HOMER2, HOMER3, OPHN1

Genes annotated directly: involved in, IEA (7):
- CLN3 (CLN3 lysosomal/endosomal transmembrane protein, battenin)
- FXR1 (FMR1 autosomal homolog 1)
- LRRK2 (leucine rich repeat kinase 2)
- MAPK8IP2 (mitogen-activated protein kinase 8 interacting protein 2)
- PLPPR4 (phospholipid phosphatase related 4)
- RNF167 (ring finger protein 167)
- SYT1 (synaptotagmin 1)

Further genes annotated to more specific terms (12):
- ATAD1 (ATPase family AAA domain containing 1)
- CACNG2 (calcium voltage-gated channel auxiliary subunit gamma 2)
- CACNG3 (calcium voltage-gated channel auxiliary subunit gamma 3)
- CACNG4 (calcium voltage-gated channel auxiliary subunit gamma 4)
- CACNG5 (calcium voltage-gated channel auxiliary subunit gamma 5)
- CACNG7 (calcium voltage-gated channel auxiliary subunit gamma 7)
- CACNG8 (calcium voltage-gated channel auxiliary subunit gamma 8)
- CCL2 (chemokine (C-C motif) ligand 2)
- CCR2 (C-C motif chemokine receptor 2)
- DRD2 (dopamine receptor D2)
- DRD3 (dopamine receptor D3)
- NPS (neuropeptide S)

GO term: regulation of synaptic transmission, glutamatergic
Any process that modulates the frequency, rate or extent of glutamatergic synaptic transmission, the process of communication from a neuron to another neuron across a synapse using the neurotransmitter glutamate.
Identifier: GO:0051966
Parent terms: is a modulation of chemical synaptic transmission
Regulates: regulates synaptic transmission, glutamatergic
Child terms with annotated genes: negative regulation of synaptic transmission, glutamatergic (3); positive regulation of synaptic transmission, glutamatergic (9)
